Organism: Homo sapiens
Source: Probes & Drugs

Targets (7):
- SMN1 (survival of motor neuron 1, telomeric): biochemical pActivity 4.75
- FTL (ferritin light chain): biochemical pActivity 4.55
- KMT2A (lysine methyltransferase 2A): biochemical pActivity 4.75
- RAB9A (RAB9A, member RAS oncogene family): biochemical pActivity 6.35
- KDM4E (lysine demethylase 4E): biochemical pActivity 4.45
- MEN1 (menin 1): biochemical pActivity 4.75
- NPC1 (NPC intracellular cholesterol transporter 1): biochemical pActivity 6.35

Compound: WAY-627077
